Organism: Homo sapiens
Source: Rat Genome Database disease ontology annotations
Evidence codes: IAGP association of genotype and phenotype; IDA direct assay; IEP expression pattern; ISO sequence orthology

Genes annotated directly (39):
- AVP (arginine vasopressin): IDA PMID:24356727; ISO PMID:11709626
- BDNF (brain derived neurotrophic factor): ISO PMID:26659122 | severity, IEP PMID:20553781
- BMAL1 (basic helix-loop-helix ARNT like 1): severity, IEP PMID:20735373
- CALM1 (calmodulin 1): ISO PMID:11072096
- CALM2 (calmodulin 2): ISO PMID:11072096
- CALM3 (calmodulin 3): ISO PMID:11072096
- CLOCK (clock circadian regulator): severity, IEP PMID:20735373
- CRY1 (cryptochrome circadian regulator 1): severity, IEP PMID:20735373
- CRY2 (cryptochrome circadian regulator 2): IEP PMID:20735373
- CYP2C19 (cytochrome P450 family 2 subfamily C member 19): treatment, IAGP PMID:30325732; IAGP PMID:31957548
- DBI (diazepam binding inhibitor, acyl-CoA binding protein): ISO PMID:9526063
- DRD4 (dopamine receptor D4): severity, IAGP PMID:20359751
- FKBP5 (FKBP prolyl isomerase 5): severity, IAGP PMID:24603855
- FOS (Fos proto-oncogene, AP-1 transcription factor subunit): ISO PMID:26727528 | treatment, ISO PMID:31778691
- FOSB (FosB proto-oncogene, AP-1 transcription factor subunit): disease progression, ISO PMID:24355551
- GABRA1 (gamma-aminobutyric acid type A receptor subunit alpha1): ISO PMID:22486438
- GABRG2 (gamma-aminobutyric acid type A receptor subunit gamma2): ISO PMID:12488536
- GAL (galanin and GMAP prepropeptide): ISO PMID:12818715
- GDNF (glial cell derived neurotrophic factor): ISO PMID:31710958
- GRIA1 (glutamate ionotropic receptor AMPA type subunit 1): ISO PMID:28865912
- GRIN2A (glutamate ionotropic receptor NMDA type subunit 2A): ISO PMID:22486438
- GRIN2B (glutamate ionotropic receptor NMDA type subunit 2B): ISO PMID:22486438
- GRIN2C (glutamate ionotropic receptor NMDA type subunit 2C): ISO PMID:22486438
- GRIN2D (glutamate ionotropic receptor NMDA type subunit 2D): ISO PMID:22486438
- NGF (nerve growth factor): IEP PMID:8727238
- NPY1R (neuropeptide Y receptor Y1): ISO PMID:20028355
- NPY2R (neuropeptide Y receptor Y2): IAGP PMID:18828811; ISO PMID:21145691
- NR3C1 (nuclear receptor subfamily 3 group C member 1): ISO PMID:11961084; ISO PMID:18801418; ISO PMID:25732140
- NTRK2 (neurotrophic receptor tyrosine kinase 2): ISO PMID:26659122 | treatment, ISO PMID:24076087; ISO PMID:37366469
- PDYN (prodynorphin): ISO PMID:21507157
- PER1 (period circadian regulator 1): severity, IEP PMID:20735373
- PER2 (period circadian regulator 2): severity, IEP PMID:20735373
- PNOC (prepronociceptin): ISO PMID:21507157 | ameliorates, ISO PMID:21223310
- POMC (proopiomelanocortin): IEP PMID:11704624; IEP PMID:9406908; ISO PMID:11981131; 1 more
- PRL (prolactin): treatment, IEP PMID:3816539
- TAT (tyrosine aminotransferase): ISO PMID:11022015
- TDO2 (tryptophan 2,3-dioxygenase): ISO PMID:11022015
- TLR2 (toll like receptor 2): IEP PMID:37058088
- TRPV1 (transient receptor potential cation channel subfamily V member 1): treatment, ISO PMID:30676422

Shown not to apply (1):
- CYP2C19 : no association, IAGP PMID:27099220

Further genes annotated to more specific terms (8):
NPY5R, CNR1, DRD2, SLC29A1, PTGS2, CACNA1D, SLC6A3, CCK

Disease: alcohol withdrawal syndrome
The symptoms of this medical condition occur following a reduction in alcohol use after a period of excessive use and ranges from such minor symptoms as insomnia and tremulousness to severe complications such as withdrawal seizures and delirium tremens. Although the history and physical examination usually are sufficient to diagnose alcohol withdrawal syndrome, other conditions may present with similar symptoms.
Identifier: DOID:9002735
Synonyms: AWS
Parent terms: is a withdrawal disorder; is a Alcohol-Related Disorders
Child terms with annotated genes: Alcohol Withdrawal Delirium (5); Alcohol Withdrawal Seizures (6)
